Organism: Homo sapiens
Source: Probes & Drugs

Targets (6):
- CAMC: other
- CYP3A4 (cytochrome P450 family 3 subfamily A member 4): biochemical pActivity 5.52; cellular pActivity 6.1
- CYP11B2 (cytochrome P450 family 11 subfamily B member 2): inhibitor; biochemical pActivity 7.1; cellular pActivity 7.14
- CYP11B1 (cytochrome P450 family 11 subfamily B member 1): inhibitor; biochemical pActivity 7.84; cellular pActivity 7.82; drug target
- LMNA (lamin A/C): biochemical pActivity 5.1
- CYP1A2 (cytochrome P450 family 1 subfamily A member 2): biochemical pActivity 4.9

Compound: METYRAPONE
